Organism: Homo sapiens
Source: ChEA3 tissue library, lung
Content: genes co-expressed with the factor in samples of this tissue

Co-expressed genes (300):
ETS2, HBEGF, ICAM1, TRIB1, BHLHE40, ATF3, CSRNP1, SAT1, ITPKC, SLC25A25, ZFP36, PPP1R15A, GADD45B, NR4A1, CXCL2, SOCS3, FOSB, OTUD1, THBD, SOX7, KLF4, SMAD7, LDLR, NCOA7, SDC4,
EGR1, SGMS2, CCN1, JUNB, BMP2, KLF6, CLIC2, EGR3, BCL3, SOCS2, PIGA, EGR2, RRAD, BCL6B, EZR, JUN, KLF11, RND1, BTG2, LAPTM4A, ZC3H12A, SERTAD1, GEM, PELI1, CAT,
NR4A3, PNRC2, EDN1, STX12, NFIL3, SGK1, TCIM, FLRT3, BAG3, DDX3Y, PPP1R15B, TRIP10, FOS, SLC19A2, CRY1, FOSL2, BTG3, SERPING1, MMP19, RPGR, HSPB8, NFKBIZ, SERPINB1, MYADM, SFTPA1,
USP12, ARL13B, CD83, LONRF1, ICAM4, DNAJB4, SFTPC, CX3CL1, FEM1C, NXF1, MFSD2A, IRF1, ST6GALNAC2, LPCAT3, AOC3, RALGDS, TOB2, RHOB, TIPARP, IL6R, PPT1, FMO2, MCL1, DUSP1, TENT5B,
EFNA1, CYYR1, ZFAND5, SCPEP1, RNF19B, LPL, SELENOP, RCAN1, ZMYND15, SERPINB8, IL6, PPTC7, ADPRH, CD9, ERG, NPR1, EPAS1, FAM107A, UBAP1, EHD4, TSPAN12, LAMP3, SCNN1G, TOM1, NUMB,
ERRFI1, IL33, EDNRB, MAP3K8, ANKRD29, MTARC2, SLC39A8, CYP4B1, RAI2, AGER, TP53INP2, IL4R, CRTAC1, NDEL1, GALNT18, UBC, CRY2, CD302, DUSP8, VEGFD, FCGRT, CYRIA, ARC, AGR3, RNF13,
ABI3BP, IL3RA, NFKB2, CD40, KDM6B, MGP, DLC1, IL34, B3GNT5, LMCD1, ENTREP1, EMP1, PLK3, DENND5A, TAPT1, SEMA4A, WIF1, GPRC5A, TICAM1, C2, UBL3, HSD17B6, GLUL, PID1, TM4SF1,
PAPSS1, HYAL1, DUSP6, EDN2, SYPL1, RHOA, CEBPD, FHL1, HLA-DMA, GABARAPL1, IER2, MAFB, NFKBIA, RNF144B, IL1R1, NEDD9, CTSO, HLA-DRA, PGM1, SFTPA2, SFTPB, DDX3X, SDCBP, ACADL, SWAP70,
CYB5D1, ALKAL2, SLC15A2, CSF1, PLPP3, ROBO4, PLEKHO2, STOM, PLEKHF2, PMP22, C11orf96, CYBRD1, CLIC5, PDPN, TNFAIP1, ARRDC4, CHRDL1, YBX3, STEAP4, RAB11FIP1, RFX2, NOSTRIN, CTSS, CD274, TIMP3,
MYOZ1, HCAR2, TBC1D9, PLEKHB2, PRKAR1A, PNPLA8, RNF146, ACTN2, NPNT, PSAP, ITPRIP, LYVE1, SIRT1, HNRNPH2, CH25H, ID4, IER5, CXCL16, SETD3, OSBPL11, SRSF5, IFNGR1, PCDH12, HPGDS, WSB1,
ALDH2, C9orf72, SLC43A3, ANOS1, CD93, BCL6, CXCL3, SPART, TREM1, WWTR1, SFTPD, PRKCE, SDR16C5, EFNB2, GPRC5D, SLC46A2, CPB2, SOX17, NCF2, OLR1, RAB5A, RARRES2, PLSCR1, PSEN1, ETF1,
MAP3K3, SYNPO, RIPOR1, PLA1A, CAB39L, TCN2, RAP1A, RXFP1, ACKR3, MYLIP, KLF9, ARHGAP24, PALM2AKAP2, PLAAT5, SCML1, CSGALNACT2, ZC2HC1A, SPARCL1, MICOS10-NBL1, SCEL, RASIP1, PCDHB4, AQP4, DPT, EOGT

Transcription factor: KLF10 (KLF transcription factor 10)
